TMEM107 (Homo sapiens): relations recorded in curated interaction databases

TMEM107 interacts with AQP3 (IntAct/BioGRID) [PMID 32296183]; AQP6 (IntAct/BioGRID) [PMID 32296183]; ATP11C (IntAct/BioGRID) [PMID 28514442, 33961781]; BIK (IntAct/BioGRID) [PMID 32296183]; CCL21 (IntAct/BioGRID) [PMID 32296183]; CD40 (IntAct/BioGRID) [PMID 32296183]; CD79A (IntAct/BioGRID) [PMID 32296183]; CLN8 (BioGRID) [PMID 23142642]; CLSTN3 (IntAct/BioGRID) [PMID 32296183]; EBAG9 (IntAct/BioGRID) [PMID 32296183]; ERGIC3 (IntAct/BioGRID) [PMID 32296183]; EVI2B (IntAct/BioGRID) [PMID 32296183]; FAM209A (IntAct/BioGRID) [PMID 32296183]; FAM210B (IntAct/BioGRID) [PMID 32296183]; FCER1G (BioGRID) [PMID 32296183]; FZD2 (BioGRID) [PMID 33961781]; GJA5 (IntAct/BioGRID) [PMID 32296183]; GJA8 (IntAct/BioGRID) [PMID 32296183]; GPX8 (IntAct/BioGRID) [PMID 32296183]; KCNA5 (IntAct/BioGRID) [PMID 32296183]; KCNJ6 (IntAct/BioGRID) [PMID 32296183]; LHFPL5 (IntAct/BioGRID) [PMID 32296183]; LMNA (BioGRID) [PMID 24623722]; MGST3 (IntAct/BioGRID) [PMID 32296183]; MKS1 (IntAct/DIP) [PMID 26595381].
TMEM107 interacts with MS4A3 (IntAct/BioGRID) [PMID 32296183]; PCNX3 (IntAct/BioGRID) [PMID 28514442]; PDZK1IP1 (IntAct/BioGRID) [PMID 32296183]; PGRMC2 (IntAct/BioGRID) [PMID 32296183]; PIGP (IntAct/BioGRID) [PMID 32296183]; SAR1A (IntAct/BioGRID) [PMID 32296183]; SLC10A6 (IntAct/BioGRID) [PMID 32296183]; SLC30A2 (IntAct/BioGRID) [PMID 32296183]; SLC35C2 (IntAct/BioGRID) [PMID 32296183]; SLC39A2 (IntAct/BioGRID) [PMID 32296183]; SYT2 (IntAct/BioGRID) [PMID 32296183]; THAP4 (IntAct/BioGRID) [PMID 32296183]; TMEM106A (IntAct/BioGRID) [PMID 32296183]; TMEM139 (IntAct/BioGRID) [PMID 32296183]; TMEM167B (IntAct/BioGRID) [PMID 32296183]; TMEM179B (IntAct/BioGRID) [PMID 28514442, 33961781]; TMEM216 (IntAct/DIP) [PMID 26595381]; TMEM231 (IntAct/DIP) [PMID 26595381]; TMEM234 (IntAct/BioGRID) [PMID 32296183]; TMEM237 (IntAct/DIP/BioGRID) [PMID 26595381, 32296183]; TMEM31 (BioGRID) [PMID 32296183]; TMEM51 (IntAct/BioGRID) [PMID 32296183]; TMEM52B (IntAct/BioGRID) [PMID 32296183]; TMEM80 (IntAct/BioGRID) [PMID 32296183]; TMEM86B (IntAct/BioGRID) [PMID 32296183].
TMEM107 interacts with TRIM25 (BioGRID) [PMID 29117863]; VMA21 (IntAct/BioGRID) [PMID 32296183].
TMEM107 is in a complex with AHI1 (IntAct) [PMID 14681455, 22179047, 28401750, 32726168]; B9D1 (IntAct) [PMID 14681455, 22179047, 28401750, 32726168]; B9D2 (IntAct) [PMID 14681455, 22179047, 28401750, 32726168]; CC2D2A (IntAct) [PMID 14681455, 22179047, 28401750, 32726168]; MKS1 (IntAct) [PMID 14681455, 22179047, 28401750, 32726168]; TCTN1 (IntAct) [PMID 14681455, 22179047, 28401750, 32726168]; TCTN2 (IntAct) [PMID 14681455, 22179047, 28401750, 32726168]; TCTN3 (IntAct) [PMID 14681455, 22179047, 28401750, 32726168]; TMEM17 (IntAct) [PMID 14681455, 22179047, 28401750, 32726168]; TMEM216 (IntAct) [PMID 14681455, 22179047, 28401750, 32726168]; TMEM231 (IntAct) [PMID 14681455, 22179047, 28401750, 32726168]; TMEM237 (IntAct) [PMID 14681455, 22179047, 28401750, 32726168]; TMEM67 (IntAct) [PMID 14681455, 22179047, 28401750, 32726168].